Organism: Homo sapiens
Source: Harmonizome dataset TISSUES Text-mining Tissue Protein Expression Evidence Scores
Set type: tissue
Association: protein-tissue associations from automated text-mining of biomedical literature
Measurement: association by text-mining

Genes (168):
SCGB1A1, RNF183, FASTKD1, SLC38A11, SLC26A6, TRIP12, USP1, NXPH3, PAEP, SLC38A7, EPS8L2, RASSF7, PPP1R16A, SLC7A8, NRM, LPO, ALB, IGF1, PPFIBP2, TINAGL1, GMIP, SLC7A1, NCDN, BCAS2, SLC1A4,
CFTR, PHKG2, SERPINB1, LTF, IGFBP2, SERPINA4, NCEH1, BANP, LGMN, IGFBP3, SLC7A2, NPNT, LXN, AQP8, EPX, FGD1, PGR, SLC15A3, ABCD2, PGF, SPAM1, CD79A, LPAR4, PLG, DNA2,
GAPDHS, EFEMP2, CST6, SLC7A6, PRSS21, PNP, MUC13, AK5, ACP3, SLC4A4, IKBKE, GDI2, C3, LYZ, RXRB, SLC7A4, IGFBP1, SLC43A2, NBPF10, NRN1, ZP3, HP, TJP3, HPR, MMP26,
TIMP2, SLPI, ALPG, ALPP, VEZF1, BRS3, AQP5, NMBR, ESR1, MMUT, HMMR, APOA1, NME2, NR2C2, ALPL, HDGF, ACAA1, CRABP1, BPIFA1, SLC38A2, ALDOA, SAA1, CCN2, OTP, SLC1A1,
SIRT6, SLC7A5, DDR1, KCNAB2, LPAR2, LNPEP, MUC1, CD63, CGB7, CLCA4, SLC26A3, NME3, NME4, CGB5, HSPA1B, EIF4EBP1, TIMP4, CGB3, CGB8, KLK11, CSH1, CLCA2, SPAG9, CSH2, ADCY10,
PRDX2, MCM2, ANOS1, AP1M2, LIFR, CA12, ANXA4, TF, GUSB, FDPS, TXNL4B, BCKDHA, SERPINB2, MBL2, SRI, RPTOR, PRDX1, CA2, CLCA1, MAGT1, SLC1A5, GRPR, TPI1, STC1, PLIN2,
LDHC, ARSA, PTAFR, PLIN1, CHRFAM7A, PTN, AQP3, TAGLN, PTGS2, LCAT, TIMP3, LRP2, PTGES, RICTOR, RPS6, HSPA8, AQP1, IDH2

Gene set: uterine fluid
